Organism: Homo sapiens
Source: Human Phenotype Ontology gene annotations

Genes with this phenotype in their diseases (16):
- CTNNB1 (catenin beta 1): Craniopharyngioma (ORPHA:54595, frequent)
- SNRPN (small nuclear ribonucleoprotein polypeptide N): Prader-Willi syndrome due to paternal deletion of 15q11q13 type 2 (ORPHA:177904, frequent); Prader-Willi syndrome due to paternal deletion of 15q11q13 type 1 (ORPHA:177901, frequent); Prader-Willi syndrome due to maternal uniparental disomy of chromosome 15 (ORPHA:98754, frequent)
- IARS2 (isoleucyl-tRNA synthetase 2, mitochondrial): cataract-growth hormone deficiency-sensory neuropathy-sensorineural hearing loss-skeletal dysplasia syndrome (OMIM:616007)
- OCA2 (OCA2 melanosomal transmembrane protein): Prader-Willi syndrome due to paternal deletion of 15q11q13 type 2 (ORPHA:177904, frequent); Prader-Willi syndrome due to paternal deletion of 15q11q13 type 1 (ORPHA:177901, frequent); Prader-Willi syndrome due to maternal uniparental disomy of chromosome 15 (ORPHA:98754, frequent)
- PCSK1 (proprotein convertase subtilisin/kexin type 1): Obesity due to prohormone convertase I deficiency (ORPHA:71528, frequent)
- GLI3 (GLI family zinc finger 3): Pallister-Hall syndrome (ORPHA:672, frequent)
- TBCK (TBC1 domain containing kinase): TBCK-related encephalopathy-severe hypotonia-craniofacial dysmorphism syndrome (ORPHA:488632, very rare)
- BRAF (B-Raf proto-oncogene, serine/threonine kinase): Craniopharyngioma (ORPHA:54595, frequent)
- NFKB2 (nuclear factor kappa B subunit 2): immunodeficiency, common variable, 10 (OMIM:615577, 4/4)
- CDH23 (cadherin related 23): TSH-secreting pituitary adenoma (ORPHA:91347, frequent); Prolactinoma (ORPHA:2965, frequent)
- MEN1 (menin 1): Prolactinoma (ORPHA:2965, frequent)
- RBM28 (RNA binding motif protein 28): ANE syndrome (OMIM:612079, 5/5)
- AIP (AHR interacting HSP90 co-chaperone): Prolactinoma (ORPHA:2965, frequent)
- MAGEL2 (MAGE family member L2): Prader-Willi syndrome due to paternal deletion of 15q11q13 type 2 (ORPHA:177904, frequent); Prader-Willi syndrome due to paternal deletion of 15q11q13 type 1 (ORPHA:177901, frequent); Prader-Willi syndrome due to maternal uniparental disomy of chromosome 15 (ORPHA:98754, frequent)
- POMC (proopiomelanocortin): Obesity due to pro-opiomelanocortin deficiency (ORPHA:71526, frequent)
- NDN (necdin, MAGE family member): Prader-Willi syndrome due to paternal deletion of 15q11q13 type 2 (ORPHA:177904, frequent); Prader-Willi syndrome due to paternal deletion of 15q11q13 type 1 (ORPHA:177901, frequent); Prader-Willi syndrome due to maternal uniparental disomy of chromosome 15 (ORPHA:98754, frequent)

Further genes annotated to more specific terms (2):
TBX19 AAAS

Phenotype: Central adrenal insufficiency
A form of adrenal insufficiency related to a lack of ACTH, which leads to a decrease in the production of cortisol by the adrenal glands. Aldosterone production is not usually affected.
Identifier: HP:0011734
Synonyms: Secondary adrenal insufficiency
Parent terms: is a Adrenal insufficiency
Child terms with annotated genes: Adrenocorticotropin receptor defect (1); Adrenocorticotropin deficient adrenal insufficiency (6)
